# Congenital ptosis

Organism: Homo sapiens
Source: Orphanet rare diseases and associated genes

Congenital ptosis is characterized by superior eyelid drop present at birth.

Associated genes (2):
- ZFHX4 (zinc finger homeobox 4): candidate gene tested, (not yet assessed) PMID:11935336 PMID:17987257
- COL25A1 (collagen type XXV alpha 1 chain): disease-causing germline mutation(s), PMID:26486031 PMID:25500261

Identifier: ORPHA:91411
Parent terms: is a Rare disorder with ptosis
